Organism: Homo sapiens
Source: miEAA, KEGG mature

microRNAs (942):
hsa-miR-744-5p, hsa-miR-519b-5p, hsa-miR-4472, hsa-miR-4672, hsa-miR-5591-5p, hsa-miR-5684, hsa-miR-6867-5p, hsa-miR-3622b-5p, hsa-miR-6750-5p, hsa-miR-1226-5p, hsa-miR-1299, hsa-miR-135b-5p, hsa-miR-4311, hsa-miR-219a-5p, hsa-miR-627-5p, hsa-miR-3622a-3p, hsa-miR-767-3p, hsa-miR-93-3p, hsa-miR-4453, hsa-miR-29a-3p, hsa-miR-4662b, hsa-miR-543, hsa-miR-4284, hsa-miR-497-3p, hsa-miR-200c-3p,
hsa-miR-6845-3p, hsa-miR-1224-5p, hsa-miR-6854-3p, hsa-miR-8082, hsa-miR-4641, hsa-miR-505-3p, hsa-miR-4768-3p, hsa-miR-483-3p, hsa-miR-623, hsa-miR-6780a-3p, hsa-miR-6859-5p, hsa-miR-204-5p, hsa-miR-342-3p, hsa-miR-1305, hsa-miR-5011-5p, hsa-miR-93-5p, hsa-miR-518d-5p, hsa-miR-3614-3p, hsa-miR-106b-5p, hsa-miR-567, hsa-miR-5000-5p, hsa-miR-3128, hsa-miR-520e-3p, hsa-miR-32-5p, hsa-miR-4433a-3p,
hsa-miR-1261, hsa-miR-520a-5p, hsa-miR-4796-3p, hsa-miR-648, hsa-miR-6507-5p, hsa-miR-3121-3p, hsa-miR-548v, hsa-miR-301b-3p, hsa-miR-4695-5p, hsa-miR-130b-3p, hsa-miR-3660, hsa-miR-5581-3p, hsa-miR-670-3p, hsa-miR-3127-3p, hsa-miR-6505-5p, hsa-miR-3920, hsa-miR-449a, hsa-miR-2117, hsa-miR-4474-5p, hsa-miR-6882-3p, hsa-miR-142-3p, hsa-miR-589-3p, hsa-miR-4643, hsa-miR-5706, hsa-miR-4789-5p,
hsa-miR-5587-3p, hsa-miR-1912-3p, hsa-miR-6818-5p, hsa-miR-2467-5p, hsa-miR-133a-3p, hsa-miR-214-3p, hsa-miR-504-5p, hsa-miR-5192, hsa-miR-3175, hsa-miR-511-3p, hsa-miR-4524a-3p, hsa-miR-6751-3p, hsa-miR-7110-3p, hsa-let-7c-3p, hsa-miR-6780b-3p, hsa-miR-188-3p, hsa-miR-619-3p, hsa-miR-519d-5p, hsa-miR-4707-5p, hsa-miR-4252, hsa-miR-1275, hsa-miR-520c-3p, hsa-miR-4722-3p, hsa-miR-6809-3p, hsa-miR-3658,
hsa-miR-548ah-5p, hsa-miR-4489, hsa-miR-6795-5p, hsa-miR-4735-5p, hsa-miR-1255b-5p, hsa-miR-365a-3p, hsa-miR-6821-5p, hsa-miR-1266-5p, hsa-miR-3153, hsa-miR-3613-3p, hsa-miR-4540, hsa-miR-4534, hsa-miR-21-5p, hsa-miR-6840-3p, hsa-miR-6778-5p, hsa-miR-6765-5p, hsa-let-7g-3p, hsa-miR-466, hsa-miR-548az-3p, hsa-miR-6506-5p, hsa-miR-106a-3p, hsa-miR-5187-5p, hsa-miR-6854-5p, hsa-miR-6128, hsa-miR-6729-5p,
hsa-miR-526b-3p, hsa-miR-196b-5p, hsa-miR-124-5p, hsa-miR-328-5p, hsa-miR-5010-3p, hsa-miR-513a-3p, hsa-miR-5590-5p, hsa-miR-4260, hsa-miR-3183, hsa-miR-582-5p, hsa-miR-4263, hsa-miR-139-5p, hsa-miR-5696, hsa-miR-3130-5p, hsa-miR-3162-5p, hsa-miR-513b-5p, hsa-miR-6882-5p, hsa-miR-6732-5p, hsa-miR-8055, hsa-miR-5584-5p, hsa-miR-655-5p, hsa-miR-5193, hsa-miR-122b-3p, hsa-miR-922, hsa-miR-548ba,
hsa-miR-654-5p, hsa-miR-450a-2-3p, hsa-miR-6760-3p, hsa-miR-1185-2-3p, hsa-miR-4804-3p, hsa-miR-765, hsa-miR-548av-3p, hsa-miR-204-3p, hsa-miR-374c-3p, hsa-miR-6881-3p, hsa-miR-137-3p, hsa-miR-5004-3p, hsa-let-7b-5p, hsa-let-7a-3p, hsa-miR-3659, hsa-miR-99b-5p, hsa-miR-20b-5p, hsa-miR-8072, hsa-miR-324-3p, hsa-miR-7111-5p, hsa-miR-6074, hsa-miR-488-5p, hsa-miR-4711-5p, hsa-miR-4487, hsa-miR-190b-5p,
hsa-miR-19a-5p, hsa-miR-374a-5p, hsa-miR-302a-3p, hsa-miR-4692, hsa-miR-382-3p, hsa-miR-6810-5p, hsa-miR-297, hsa-miR-5006-3p, hsa-miR-384, hsa-miR-18a-5p, hsa-let-7f-1-3p, hsa-miR-3141, hsa-miR-100-3p, hsa-miR-4530, hsa-miR-7110-5p, hsa-miR-548aj-3p, hsa-miR-6875-3p, hsa-miR-323a-3p, hsa-miR-216b-5p, hsa-miR-625-5p, hsa-miR-6828-5p, hsa-miR-30e-3p, hsa-miR-4704-5p, hsa-miR-1246, hsa-miR-4270,
hsa-miR-411-5p, hsa-miR-519e-5p, hsa-miR-4253, hsa-miR-641, hsa-miR-331-3p, hsa-miR-548z, hsa-miR-302c-3p, hsa-miR-26a-5p, hsa-miR-4760-3p, hsa-miR-3685, hsa-miR-34a-3p, hsa-miR-4639-5p, hsa-miR-548at-3p, hsa-miR-30d-5p, hsa-miR-7851-3p, hsa-miR-376a-3p, hsa-miR-937-5p, hsa-miR-4430, hsa-miR-6806-5p, hsa-miR-103a-3p, hsa-miR-1295b-5p, hsa-miR-8085, hsa-miR-3938, hsa-miR-6833-3p, hsa-miR-548aw,
hsa-miR-302d-3p, hsa-miR-4688, hsa-miR-224-5p, hsa-miR-532-3p, hsa-miR-1324, hsa-miR-6832-3p, hsa-miR-4670-5p, hsa-miR-181a-2-3p, hsa-miR-4650-5p, hsa-miR-1199-5p, hsa-miR-1304-3p, hsa-miR-1253, hsa-miR-5589-3p, hsa-miR-4283, hsa-miR-3156-3p, hsa-miR-539-5p, hsa-miR-374c-5p, hsa-miR-6515-5p, hsa-miR-433-3p, hsa-miR-1265, hsa-miR-190a-5p, hsa-miR-19b-1-5p, hsa-miR-4802-3p, hsa-miR-3941, hsa-miR-452-3p,
hsa-miR-3960, hsa-miR-486-3p, hsa-miR-5582-3p, hsa-miR-493-3p, hsa-miR-4799-5p, hsa-miR-501-5p, hsa-miR-216a-5p, hsa-miR-6807-5p, hsa-miR-6817-3p, hsa-miR-4691-5p, hsa-miR-1915-5p, hsa-miR-7160-3p, hsa-miR-520f-3p, hsa-miR-4666a-3p, hsa-miR-6133, hsa-miR-4717-5p, hsa-miR-126-3p, hsa-miR-4710, hsa-miR-510-3p, hsa-miR-548c-3p, hsa-miR-520g-3p, hsa-miR-150-5p, hsa-miR-6509-3p, hsa-miR-185-3p, hsa-miR-5581-5p,
hsa-miR-6786-3p, hsa-miR-519c-5p, hsa-miR-382-5p, hsa-miR-1273h-5p, hsa-miR-26b-5p, hsa-miR-770-5p, hsa-miR-1179, hsa-miR-6756-3p, hsa-miR-138-5p, hsa-miR-520g-5p, hsa-let-7b-3p, hsa-miR-3154, hsa-miR-21-3p, hsa-miR-302c-5p, hsa-miR-3671, hsa-miR-5088-3p, hsa-miR-4729, hsa-miR-4251, hsa-miR-223-5p, hsa-miR-208a-3p, hsa-miR-4718, hsa-miR-320a-3p, hsa-miR-6077, hsa-miR-6834-5p, hsa-miR-8074,
hsa-miR-449b-5p, hsa-miR-7106-3p, hsa-miR-218-5p, hsa-miR-142-5p, hsa-miR-6733-5p, hsa-miR-7515, hsa-miR-4518, hsa-miR-149-3p, hsa-miR-6514-3p, hsa-miR-590-5p, hsa-miR-6768-5p, hsa-miR-4783-5p, hsa-miR-3614-5p, hsa-miR-5590-3p, hsa-miR-526b-5p, hsa-miR-607, hsa-miR-6857-5p, hsa-miR-647, hsa-miR-6130, hsa-miR-615-3p, hsa-miR-4697-5p, hsa-miR-2909, hsa-miR-6838-3p, hsa-miR-4295, hsa-miR-6800-3p,
hsa-miR-8081, hsa-miR-6747-3p, hsa-miR-888-3p, hsa-miR-6804-5p, hsa-miR-6849-3p, hsa-miR-4659b-3p, hsa-miR-4736, hsa-miR-4505, hsa-miR-522-5p, hsa-miR-890, hsa-miR-7847-3p, hsa-miR-1277-5p, hsa-miR-6885-5p, hsa-miR-3616-3p, hsa-miR-548aq-3p, hsa-miR-30d-3p, hsa-miR-221-3p, hsa-miR-3163, hsa-miR-24-3p, hsa-miR-7112-3p, hsa-miR-6893-5p, hsa-miR-187-5p, hsa-miR-4482-5p, hsa-miR-1245b-5p, hsa-miR-149-5p,
hsa-miR-1827, hsa-miR-7157-5p, hsa-miR-554, hsa-miR-3915, hsa-miR-4671-3p, hsa-miR-4762-3p, hsa-miR-5683, hsa-miR-576-5p, hsa-miR-192-5p, hsa-miR-5586-5p, hsa-miR-6734-3p, hsa-miR-1276, hsa-miR-3167, hsa-miR-4512, hsa-miR-371b-5p, hsa-miR-154-5p, hsa-miR-215-5p, hsa-miR-6871-3p, hsa-miR-129-5p, hsa-miR-889-5p, hsa-miR-1250-3p, hsa-miR-199a-5p, hsa-miR-518f-5p, hsa-miR-302e, hsa-miR-593-5p,
hsa-miR-5089-5p, hsa-miR-5588-3p, hsa-miR-203a-5p, hsa-miR-5093, hsa-miR-3680-3p, hsa-miR-5699-5p, hsa-miR-520h, hsa-miR-181a-5p, hsa-miR-106a-5p, hsa-miR-495-5p, hsa-miR-6124, hsa-let-7c-5p, hsa-miR-4514, hsa-miR-656-3p, hsa-miR-548h-3p, hsa-miR-519d-3p, hsa-miR-329-3p, hsa-miR-29b-3p, hsa-miR-3665, hsa-miR-29a-5p, hsa-miR-1268a, hsa-miR-3145-5p, hsa-miR-6727-3p, hsa-miR-651-3p, hsa-miR-4720-3p,
hsa-miR-6835-3p, hsa-miR-1343-5p, hsa-miR-6848-5p, hsa-miR-199b-3p, hsa-miR-4480, hsa-miR-548x-5p, hsa-miR-124-3p, hsa-miR-548bb-3p, hsa-miR-4510, hsa-let-7a-5p, hsa-miR-491-5p, hsa-miR-3120-3p, hsa-miR-494-3p, hsa-miR-5698, hsa-miR-3922-5p, hsa-miR-338-3p, hsa-miR-372-3p, hsa-miR-4287, hsa-miR-873-5p, hsa-miR-3679-5p, hsa-miR-18a-3p, hsa-miR-4274, hsa-miR-7151-3p, hsa-miR-4428, hsa-miR-1914-3p,
hsa-miR-4645-5p, hsa-miR-6770-5p, hsa-miR-6088, hsa-miR-6745, hsa-miR-548as-3p, hsa-miR-30a-3p, hsa-miR-6885-3p, hsa-miR-2110, hsa-miR-300, hsa-miR-4778-3p, hsa-miR-34a-5p, hsa-miR-19b-2-5p, hsa-miR-1976, hsa-let-7f-2-3p, hsa-miR-628-5p, hsa-miR-1304-5p, hsa-miR-1207-5p, hsa-miR-6728-5p, hsa-miR-200b-3p, hsa-miR-1283, hsa-miR-6808-5p, hsa-miR-3189-5p, hsa-miR-4786-3p, hsa-miR-22-3p, hsa-miR-4726-5p,
hsa-miR-4469, hsa-miR-4267, hsa-miR-622, hsa-miR-6873-5p, hsa-miR-550b-2-5p, hsa-miR-1-3p, hsa-miR-6842-5p, hsa-miR-146a-5p, hsa-miR-1260a, hsa-miR-3178, hsa-miR-548g-5p, hsa-miR-663a, hsa-miR-1185-1-3p, hsa-miR-6868-3p, hsa-miR-335-5p, hsa-miR-525-5p, hsa-miR-1470, hsa-miR-3664-3p, hsa-miR-3184-5p, hsa-miR-493-5p, hsa-miR-629-3p, hsa-miR-6746-5p, hsa-miR-4257, hsa-miR-512-3p, hsa-miR-302a-5p,
hsa-miR-136-5p, hsa-miR-7704, hsa-miR-7977, hsa-miR-5580-3p, hsa-miR-199a-3p, hsa-miR-5571-5p, hsa-miR-4716-3p, hsa-miR-10b-5p, hsa-miR-143-3p, hsa-miR-3914, hsa-miR-125b-5p, hsa-miR-6841-3p, hsa-miR-6872-3p, hsa-miR-6822-5p, hsa-miR-6792-3p, hsa-miR-4770, hsa-miR-5189-3p, hsa-miR-4438, hsa-miR-4731-5p, hsa-miR-636, hsa-miR-3136-5p, hsa-miR-6508-3p, hsa-miR-15a-5p, hsa-miR-9500, hsa-miR-6763-3p,
hsa-miR-214-5p, hsa-miR-1290, hsa-miR-6887-5p, hsa-miR-5195-5p, hsa-miR-135a-5p, hsa-miR-34b-5p, hsa-miR-425-3p, hsa-miR-1911-5p, hsa-miR-7158-3p, hsa-miR-33a-5p, hsa-miR-874-3p, hsa-miR-6825-5p, hsa-miR-4789-3p, hsa-miR-6816-3p, hsa-miR-3622b-3p, hsa-miR-2861, hsa-miR-3924, hsa-miR-1227-3p, hsa-miR-1245b-3p, hsa-miR-633, hsa-miR-362-3p, hsa-miR-4525, hsa-miR-92a-3p, hsa-miR-4503, hsa-miR-655-3p,
hsa-miR-128-1-5p, hsa-miR-208b-3p, hsa-let-7a-2-3p, hsa-miR-5787, hsa-miR-373-3p, hsa-let-7f-5p, hsa-miR-329-5p, hsa-miR-548e-3p, hsa-miR-6862-5p, hsa-miR-574-5p, hsa-miR-4766-5p, hsa-miR-4724-5p, hsa-miR-128-2-5p, hsa-miR-17-5p, hsa-miR-939-5p, hsa-miR-216a-3p, hsa-miR-4713-5p, hsa-miR-6079, hsa-miR-4659a-5p, hsa-miR-212-5p, hsa-miR-199b-5p, hsa-miR-3609, hsa-miR-181c-5p, hsa-miR-6798-5p, hsa-miR-4743-5p,
hsa-miR-301a-3p, hsa-miR-217-5p, hsa-miR-148a-5p, hsa-miR-3123, hsa-miR-1249-5p, hsa-miR-3934-3p, hsa-miR-4723-3p, hsa-miR-548j-3p, hsa-miR-105-5p, hsa-miR-6832-5p, hsa-miR-4753-3p, hsa-miR-6758-5p, hsa-miR-1255a, hsa-miR-101-5p, hsa-miR-192-3p, hsa-miR-3134, hsa-miR-7856-5p, hsa-miR-186-5p, hsa-miR-4763-3p, hsa-miR-548t-3p, hsa-miR-155-5p, hsa-miR-4646-3p, hsa-miR-3606-3p, hsa-miR-3691-3p, hsa-miR-516b-5p,
hsa-miR-134-3p, hsa-miR-4999-5p, hsa-miR-4647, hsa-miR-4723-5p, hsa-miR-302b-3p, hsa-miR-99a-5p, hsa-miR-1251-3p, hsa-miR-6743-3p, hsa-miR-6795-3p, hsa-miR-3160-5p, hsa-miR-6739-5p, hsa-miR-1537-5p, hsa-miR-657, hsa-miR-769-5p, hsa-miR-548f-3p, hsa-miR-4644, hsa-miR-1279, hsa-miR-3125, hsa-miR-6866-3p, hsa-miR-875-3p, hsa-miR-6769a-3p, hsa-miR-585-3p, hsa-miR-203a-3p, hsa-miR-6794-5p, hsa-miR-4709-3p,
hsa-miR-7107-5p, hsa-miR-500a-5p, hsa-miR-4696, hsa-miR-5194, hsa-miR-6856-5p, hsa-miR-6785-5p, hsa-miR-6846-5p, hsa-miR-6752-5p, hsa-miR-9-3p, hsa-miR-30a-5p, hsa-miR-4300, hsa-miR-3605-5p, hsa-miR-8083, hsa-miR-548aj-5p, hsa-miR-3650, hsa-miR-132-3p, hsa-miR-6504-3p, hsa-miR-520d-3p, hsa-miR-122-5p, hsa-miR-2114-5p, hsa-miR-3681-3p, hsa-miR-4685-3p, hsa-miR-4433a-5p, hsa-miR-1248, hsa-miR-183-5p,
hsa-miR-130a-3p, hsa-miR-185-5p, hsa-miR-548ai, hsa-miR-548ac, hsa-miR-101-3p, hsa-miR-6858-3p, hsa-miR-490-5p, hsa-miR-4742-3p, hsa-miR-1909-3p, hsa-miR-6769a-5p, hsa-miR-520a-3p, hsa-miR-361-3p, hsa-miR-597-5p, hsa-miR-3184-3p, hsa-miR-8075, hsa-miR-484, hsa-miR-98-3p, hsa-miR-375-3p, hsa-miR-4426, hsa-miR-613, hsa-miR-4758-3p, hsa-miR-450b-5p, hsa-miR-27b-3p, hsa-miR-570-5p, hsa-miR-627-3p,
hsa-miR-455-3p, hsa-miR-6755-5p, hsa-miR-5196-3p, hsa-miR-29c-3p, hsa-miR-320b, hsa-miR-519a-5p, hsa-miR-3662, hsa-miR-548an, hsa-miR-4455, hsa-miR-548ay-3p, hsa-miR-526a-5p, hsa-miR-363-5p, hsa-miR-6721-5p, hsa-miR-616-5p, hsa-miR-92b-3p, hsa-miR-520c-5p, hsa-miR-3919, hsa-miR-1224-3p, hsa-miR-6086, hsa-miR-4425, hsa-miR-6769b-5p, hsa-miR-4753-5p, hsa-miR-4714-3p, hsa-miR-20a-5p, hsa-miR-4755-5p,
hsa-miR-1178-3p, hsa-miR-653-5p, hsa-miR-1234-3p, hsa-miR-3195, hsa-miR-6734-5p, hsa-miR-432-3p, hsa-miR-197-3p, hsa-miR-323b-3p, hsa-miR-340-5p, hsa-miR-196a-3p, hsa-miR-762, hsa-miR-5682, hsa-miR-4441, hsa-miR-7109-5p, hsa-miR-376a-5p, hsa-miR-520b-3p, hsa-miR-6758-3p, hsa-miR-374b-5p, hsa-miR-3129-5p, hsa-miR-4678, hsa-miR-3646, hsa-miR-619-5p, hsa-miR-211-5p, hsa-miR-6781-5p, hsa-miR-7853-5p,
hsa-miR-7106-5p, hsa-miR-4769-3p, hsa-miR-4642, hsa-miR-4304, hsa-miR-128-3p, hsa-miR-4662a-3p, hsa-miR-7114-5p, hsa-miR-4756-5p, hsa-miR-6515-3p, hsa-miR-6847-3p, hsa-miR-4776-3p, hsa-miR-6502-3p, hsa-miR-381-3p, hsa-miR-548ah-3p, hsa-miR-595, hsa-miR-943, hsa-miR-6797-5p, hsa-miR-182-5p, hsa-miR-4733-3p, hsa-miR-133b, hsa-miR-4297, hsa-miR-205-5p, hsa-miR-3185, hsa-miR-3190-3p, hsa-miR-6851-3p,
hsa-miR-510-5p, hsa-miR-429, hsa-miR-184, hsa-miR-4693-3p, hsa-miR-377-5p, hsa-miR-4492, hsa-miR-6726-5p, hsa-miR-664b-3p, hsa-miR-188-5p, hsa-miR-3127-5p, hsa-miR-193b-3p, hsa-miR-92a-1-5p, hsa-miR-4539, hsa-miR-18b-5p, hsa-miR-33b-5p, hsa-miR-4728-5p, hsa-miR-100-5p, hsa-miR-598-3p, hsa-miR-3617-5p, hsa-miR-1468-3p, hsa-miR-940, hsa-miR-219b-5p, hsa-miR-592, hsa-miR-4328, hsa-miR-5589-5p,
hsa-miR-206, hsa-miR-454-3p, hsa-miR-664a-3p, hsa-miR-130b-5p, hsa-miR-507, hsa-miR-1185-5p, hsa-miR-29b-2-5p, hsa-miR-23b-3p, hsa-miR-6134, hsa-miR-4760-5p, hsa-miR-548ap-3p, hsa-miR-1237-3p, hsa-miR-147a, hsa-miR-17-3p, hsa-miR-155-3p, hsa-miR-4447, hsa-miR-369-3p, hsa-miR-876-5p, hsa-miR-564, hsa-miR-145-5p, hsa-miR-6743-5p, hsa-miR-718, hsa-miR-5089-3p, hsa-miR-6763-5p, hsa-miR-570-3p,
hsa-miR-6792-5p, hsa-miR-6842-3p, hsa-miR-3978, hsa-miR-4735-3p, hsa-miR-125a-5p, hsa-miR-548ae-3p, hsa-miR-3667-3p, hsa-miR-1237-5p, hsa-miR-3916, hsa-miR-4756-3p, hsa-miR-409-3p, hsa-miR-3180-5p, hsa-miR-2355-5p, hsa-miR-3150a-3p, hsa-miR-4538, hsa-miR-1268b, hsa-miR-19a-3p, hsa-miR-4498, hsa-miR-1208, hsa-miR-4780, hsa-miR-6127, hsa-miR-3918, hsa-miR-578, hsa-miR-6771-5p, hsa-miR-8080,
hsa-miR-10a-5p, hsa-miR-431-5p, hsa-miR-4777-5p, hsa-miR-4433b-5p, hsa-miR-548aa, hsa-miR-19b-3p, hsa-miR-4519, hsa-miR-222-3p, hsa-miR-548d-3p, hsa-miR-5692a, hsa-miR-579-3p, hsa-miR-6887-3p, hsa-miR-34b-3p, hsa-miR-6811-3p, hsa-miR-378a-5p, hsa-miR-6760-5p, hsa-miR-125a-3p, hsa-miR-3065-3p, hsa-miR-30e-5p, hsa-miR-4640-5p, hsa-miR-376b-3p, hsa-miR-2116-3p, hsa-miR-891b, hsa-miR-557, hsa-miR-4659a-3p,
hsa-miR-1252-3p, hsa-miR-3686, hsa-miR-4303, hsa-miR-30c-5p, hsa-miR-16-5p, hsa-miR-4668-3p, hsa-miR-583, hsa-miR-4782-5p, hsa-miR-4310, hsa-miR-6747-5p, hsa-miR-6873-3p, hsa-miR-548a-3p, hsa-miR-4526, hsa-miR-586, hsa-miR-634, hsa-miR-4739, hsa-miR-585-5p, hsa-miR-548e-5p, hsa-miR-4699-5p, hsa-miR-7-5p, hsa-miR-423-5p, hsa-miR-1914-5p, hsa-miR-920, hsa-miR-6867-3p, hsa-miR-30b-5p,
hsa-miR-518e-5p, hsa-miR-515-5p, hsa-miR-4699-3p, hsa-miR-3652, hsa-miR-1292-3p, hsa-miR-8061, hsa-miR-6791-5p, hsa-miR-3692-3p, hsa-miR-1183, hsa-miR-4673, hsa-miR-548f-5p, hsa-miR-523-5p, hsa-miR-6749-3p, hsa-miR-455-5p, hsa-miR-6870-5p, hsa-miR-373-5p, hsa-miR-4778-5p, hsa-miR-4486, hsa-miR-603, hsa-miR-6883-5p, hsa-miR-5010-5p, hsa-miR-92a-2-5p, hsa-miR-1972, hsa-miR-4793-5p, hsa-miR-671-5p,
hsa-miR-505-5p, hsa-miR-1193, hsa-miR-2681-5p, hsa-miR-4306, hsa-miR-4488, hsa-miR-6738-5p, hsa-miR-4439, hsa-miR-3147, hsa-miR-513c-3p, hsa-miR-181b-5p, hsa-miR-877-3p, hsa-miR-5700, hsa-miR-4746-5p, hsa-miR-6769b-3p, hsa-miR-6742-5p, hsa-miR-1228-3p, hsa-miR-15b-5p, hsa-miR-7705, hsa-miR-2277-3p, hsa-miR-548ar-3p, hsa-miR-4768-5p, hsa-miR-4467, hsa-miR-644a, hsa-miR-3911, hsa-miR-4667-3p,
hsa-miR-196a-5p, hsa-miR-1260b, hsa-miR-541-3p, hsa-miR-6722-3p, hsa-miR-4279, hsa-miR-4665-5p, hsa-miR-660-3p, hsa-miR-190a-3p, hsa-miR-9-5p, hsa-miR-3666, hsa-miR-3142, hsa-miR-4649-5p, hsa-miR-6890-3p, hsa-miR-548x-3p, hsa-miR-4301, hsa-miR-502-5p, hsa-miR-4773, hsa-miR-3148, hsa-miR-548at-5p, hsa-miR-548ag, hsa-miR-4668-5p, hsa-miR-4280, hsa-miR-6754-5p, hsa-miR-432-5p, hsa-miR-3925-5p,
hsa-miR-615-5p, hsa-miR-548am-3p, hsa-miR-542-5p, hsa-miR-8485, hsa-miR-6073, hsa-miR-363-3p, hsa-miR-8084, hsa-miR-6129, hsa-miR-1321, hsa-miR-6731-5p, hsa-miR-33a-3p, hsa-miR-5197-3p, hsa-miR-3928-3p, hsa-miR-211-3p, hsa-miR-4659b-5p, hsa-miR-5001-5p, hsa-miR-4779

microRNA set: Amphetamine addiction
